Organism: Bos taurus
Source: Gene Ontology annotations
Aspect: biological process
Evidence codes: IEA electronic annotation

Genes annotated directly (1):
- GAA (alpha glucosidase): involved in, IEA

GO term: diaphragm contraction
A process in which force is generated within involuntary skeletal muscle tissue, resulting in a change in muscle geometry. This process occurs in the diaphragm. Force generation involves a chemo-mechanical energy conversion step that is carried out by the actin/myosin complex activity, which generates force through ATP hydrolysis. The diaphragm is a striated muscle that is necessary for the process of respiratory gaseous exchange.
Identifier: GO:0002086
Parent terms: is a involuntary skeletal muscle contraction; is a respiratory system process
